TSHZ2 (teashirt zinc finger homeobox 2)
Homo sapiens, ChIP-Atlas target genes

Method: ChIP-seq peaks within 1 kb of the transcription start site, averaged over public experiments; at most 1,000 genes are listed

Genes ranked by mean peak score (1000):
P4HB, UBE3C, BMAL1, MPND, ARID4A, NPAS4, HOXB5, HOXA13, PGP, HOXB13, CXXC1, UCKL1, HTR5A, AP3M2, FGGY, SUMO2, AKR1E2, DOLPP1, UBALD2, SLC9D1, DCUN1D2, ALG6, IFRD2, XKR6, TDRD7,
SUMO3, USP31, CNOT1, TBL1X, SNF8, FEM1A, UBXN2A, HM13, PPP5D1P, CALM3, ZBTB14, IQSEC3, LEMD2, KPNB1, ST3GAL2, DDX23, HIBADH, DNAJC5, PANK4, PLEKHF2, MYCL, METTL3, NFASC, CDK5RAP2, MIER1,
SLC35A4, APBB3, GALM, CPLX2, XKR7, ADGRB3, CCDC88A, RNF130, CCDC124, BABAM1, TCEA2, WDR74, IKZF2, FLYWCH1, TNFRSF19, PDE4A, NOP53, SLX4IP, NCAM1, PRPSAP1, C1orf174, CABIN1, NAPEPLD, SRRM3, RAB37,
CBFA2T2, PRKCSH, HNMT, ODAD3, PHB1, AP2A2, RYK, KDM7A, SLK, CHIC2, CALCOCO1, CHD4, SKA2, PRR11, SMARCA4, RALGDS, MCM7, AP4M1, KLHL20, C1orf159, RABGAP1L, PPM1E, CLSTN1, BLOC1S4, AP2S1,
ZFP37, COXFA4, FBXL19, CLPB, SNX12, UNK, MEF2C, INTS9, HMBOX1, KAT7, ATG9A, ANKZF1, NR3C1, MLLT10, USP28, SLC39A3, SRSF4, ELAVL4, CYREN, TNFAIP1, IFT20, SMARCB1, DHX40, BDNF, CAPN15,
GSPT1, SDHAF3, AHCYL2, SPAG9, SMPD3, DAZAP1, MPZL3, FCHSD2, LEPROTL1, RAB7A, CHMP4B, MAZ, POLR2J3, CFAP206, SLMAP, RAB11B, RABEP1, VPS35L, DBH, PTBP1, RBL1, XPO6, TOR1A, ANKS6, ABCA12,
CRTC2, TM2D2, CALR3, C19orf44, ADAM9, MED23, RBM14-RBM4, RBM14, GFER, MPV17L2, LCOR, AMOTL1, MELK, ORMDL3, THUMPD2, CCDC174, MRPL16, NR1H3, ACP2, PKNOX1, BTBD3, UBE2E2, ZNF484, TEAD1, TSNAXIP1,
SMARCD2, RANBP10, BOD1, PAFAH2, GBA1, TEDC1, IFTAP, SCNM1, LYSMD1, ZNF77, SNX17, EIF2B4, AGK, ZCCHC4, SFXN1, TCF12, PIP4P1, HIKESHI, DUS1L, STAT3, PEMT, APBB1, NELFA, TFDP1, SIRT4,
ATP13A1, PRR14, BTBD9, GTF3C3, RAPGEF2, CPEB2, MMACHC, CCDC163, NUDT18, C12orf57, DHRS3, VPS50, UBE2E3, PAXBP1, HEPACAM2, ESYT2, COMMD2, GTF2H4, MYH10, KDM4B, CHGB, PDSS1, PCID2, CUL4A, MRPL3,
USP9X, RUNX1T1, FAM163B, HUS1, CHST10, ALKBH3, NCOA5, ATP9B, ARRDC3, ZNF420, MRPL45, LARS1, MAPT, SSUH2, HAUS5, TOR1AIP1, PATZ1, BANP, ZNF783, TPRKB, SPTAN1, OAZ1, CTDP1, CHMP3, LDAH,
HACD2, AURKAIP1, ZNF555, RFX1, FEZ1, TRMO, DYNC2I2, CTBP1, MRPL38, SLC66A3, PHF12, GLYCTK, UQCC4, ST7, SPG11, RPS29, SRSF6, EIF4H, YTHDF2, AARS2, SEC24C, DCP1A, MED15, CASC3, SPATS2,
TDRKH, KCTD18, DRG2, TBC1D17, KHDC4, BIRC5, AKT1S1, YEATS2, SLC4A2, FAM133B, CCNL1, ADAM23, KIFC3, TMBIM6, PTP4A3, PSMD9, PREPL, HPD, CAMKMT, OGDHL, PEX16, KANSL3, DFFA, TMEM51, NUDCD1,
SEC24B, TMEM185B, GLIPR1L2, TMTC3, HNRNPH1, HDAC4, CEP290, ZFYVE1, SSH1, LCORL, ZKSCAN7, ZC3HC1, TRA2A, THEM6, RPS20, PRMT3, ZFYVE27, MRPL24, FBXL18, CUTC, COX15, C3orf86P, TXNDC15, LUC7L2, FMC1-LUC7L2,
CRADD, LYPLA1, GSTA4, UGCG, NF2, LRRC2, CPNE4, SCRIB, AGAP3, RPS14, QRICH1, FBXL5, TTC14, SRSF11, LRRC40, DYNLRB2, TTC13, RBKS, BABAM2, ANAPC10, ABCE1, TMEM145, SIRT2, NFKBIB, UBXN4,
KIF6, TRIP4, SUZ12, PGGT1B, NUDCD3, MIOS, UBE2Q2, PTPRR, RNF187, MTRNR2L2, H2BC4, H2AC6, DNAJB4, TANC2, BCAS2, TRDMT1, STEAP2, COIL, FASN, TAF1C, SLC25A11, RNF167, PDIK1L, NSG2, MRFAP1L1,
SCYL3, NME1-NME2, NME1, GRIA2, DNMT3A, CLTB, UTP3, TPK1, MARCHF4, YIPF4, ALG13, ZNF649, ZNF518A, IMPACT, ATP5MF-PTCD1, ATP5MF, ZNF430, WDPCP, MDH1, HEXIM1, GSK3A, PGPEP1, ACOT11, TP53I3, CTNNB1,
ABCA3, STX16, GET4, EIF2D, PRAF2, FAM168B, KMT2B, GTF2H2C, GPAT4, ARMH3, IBA57, TFPT, PRPF31, ZNF23, PHF23, P4HA1, ARHGEF12, SLC35E2B, TSLIG3A, USF1, WASHC2A, KRR1, GTF2H2C_2, C10orf95, STRIP1,
SLC25A40, MRPS31, DBF4, ADNP, SERPINF1, PRR7, DPY19L4, ZNF92, FOXS1, DIABLO, YTHDC2, RAB14, NDUFS7, GSN, CCDC146, ABCB8, PPP6R3, KIF5C, SMARCAL1, PRRC2B, WASHC2C, VIPAS39, RPS7, GAA, KICS2,
AHSA1, TMEM106B, PCSK1, KCNH2, CCDC59, TLE1, PSMG3, PRC1, IFRD1, UFD1, RARB, FAM156B, FAM156A, CDC45, ZNF444, LSM5, DENND6A, TMEM115, RRN3, PNPLA6, PARP1, CYB5R4, ADGRL2, ABR, TIMM21,
MINDY3, FBXO15, DCK, TARBP1, SNAPC5, RANBP2, SVOP, OLFM3, C7orf25, C1orf74, RRM1, EXOC6, BLOC1S1, ZNF100, WDR11, E2F6, MVB12A, MKS1, MDM2, KDM1A, GOLGA7, CDK5RAP3, UBE4A, PRCC, MATCAP2,
GNB1, ZNF614, TTI2, FRA10AC1, BCAP29, SLX1B, SLX1A, PMS2, BOLA2B, BOLA2, AIMP2, MED11, RNF152, ZNF221, CBX1, MAP1LC3B, FBXO31, ZSCAN21, STAU2, PRKAB2, CHD1L, ZSCAN25, RPIA, BRD2, TBX6,
YJU2, DEDD, CNTROB, UBQLN4, PUM3, LAMTOR2, IMP4, FARSA, CHN1, VMA22, ATIC, SYNRG, PAMR1, BEND3, FN3K, TMEM168, TBC1D15, PDAP1, FZD3, CBR1, BUD31, TSSC4, STK25, STAU1, LGALS3BP,
H2AC16, ZNF56P, USP17L5, USP17L30, USP17L29, USP17L28, USP17L27, USP17L26, USP17L25, USP17L24, RTTN, ATR, ZNF821, FRG1, STARD3NL, DIS3L2, TMEM170B, TM9SF4, QKI, GPR35, GFUS, ADO, UBE2D3, SULT2B1, CIZ1,
ZNF318, ZNF286A, MOB4, KXD1, KMT5B, H4C5, SEC11C, LRRC37A3, SLC25A19, PTPRG, POPDC2, LRP2BP, ANKRD37, MTRNR2L8, ZNF879, TSLIG1, USP4, RBBP4, PPP6R1, PPP1R12B, PNKD, MRFAP1, DDX1, AAMP, PDE1C,
OTUD7A, GEMIN7, FZD1, TCF4, INVS, ERP44, CHMP6, SNX19, MMAA, DYNC1I2, USP6NL, RAB6A, EEF2K, ZNF182, SPACA5, EIF3C, CDK5, VPS29, RDH14, RAD9B, GRWD1, FBRS, FAM3C, NBPF1, CCDC117,
ARG2, TBL3, PSMD8, ZNF615, RBBP5, C17orf75, ATP2B1, ZNF626, WDR36, ULK2, TACO1, NOL11, ING3, IFT46, ZNF185, WDR87, SIPA1L3, LOC389831, INTS4, FGL1, C17orf58, THEM4, SZRD1, RSAD1, PATL1,
MTF2, MRPL33, EIF3CL, D2HGDH, WTAP, TMBIM4, THBS4, SOD2, OTUD1, MTX3, HIF1A, USP36, NUDT9, LMBR1, EFCAB13, TIMM17A, RBM45, NFIB, L1CAM, CTSO, CHCHD2, BCORL1, STEAP1B, SNAP25, SH2D4B,
PMPCB, MAFG, ZNF675, WDR43, TPST1, SPPL3, PRTG, DCLRE1B, AP4B1, ACTL6B, ZP3, STMP1, SMIM15, RAB30, NUP42, ITGB1, GALNT11, DONSON, DIP2A, CYP51A1, THRAP3, TCTN3, SPNS1, SCAF1, RUBCN,
NSUN4, KCNK12, FYTTD1, UTP23, TRAPPC10, TMEM248, SPAST, PDE6D, COPS7B, CLPX, C5orf63, BDKRB2, AGBL3, UBE2V2, TXLNA, TSPAN10, P2RY6, NPLOC4, MAP4K1, LYNX1-SLURP2, LYNX1, GSK3B, FMC1, EIF3K, CEP162,
CCZ1B, ATG101, ZC3H6, URGCP, UBE2D4, TGFB1I1, RANGRF, PPP1CB, CPPED1, BRWD1, ARIH1, ZNF230, VEZT, KDSR, H4C11, FGD6, CCDC150, BCO2, TCAIM, SECISBP2L, MOSPD3, HEATR3, POFUT3, ENOX2, COX7C,
ASAH1, ZNF585A, RPL34, NLE1, CHAMP1, CEP295, BCL2L1, ARL17B, ARL17A, ZNF425, ZNF398, ZNF280D, ZNF140, UPF1, KRIT1, FBXW11, CPEB4, AOPEP, ANXA5, ANKIB1, ZSCAN22, ZNF8, THADA, TEX14, RAD51C,
PTPRF, TRAPPC14, KTI12, ITGB3BP, EFCAB7, UNC80, TTC17, SLC33A1, SIX3, RGS2, MITF, QTMAN, CTCF, ZNF764, ZNF331, ZDHHC5, WDR7, TFCP2, STX12, POLR3D, MRPL34, LSMEM1, LRIF1, HIP1, GJA10,
DSTYK, YJU2B, ABCA5, WNT2B, TTC28, SRRT, SNRPA, SKAP2, POLR1H, HERC2, EPC1, EBAG9, COPS9, ACTMAP, WBP2, TBC1D12, WHR1, INTS1, DXO, DISC1, CDK20, ARHGDIA, AMMECR1, ZNF225, ZCWPW1,
SCAPER, PSMF1, PRKACB, MEPCE, ACOT6, ABCD4, ZNF224, THOC5, PRICKLE4, PDE4C, PAPSS1, NOC4L, H4C8, FRS3, DDX51, DAB2IP, SRA1, SNRPD1, RGL1, MCOLN1, KLHDC1, EVI5, ESCO1, METTL13, DSCC1,
CRYGC, CDIP1, CCDC90B, CABLES1, BTRC, ARPC5, WBP1, TMEM109, TIPRL, SCRT2, PXMP4, PDS5B, PCBP2, PARP2, NRF1, NPHP3, METTL9, MED24, GOT2, WRNIP1, UTP11, SLC35E2A, PRAME, POR, NOP14,
N4BP2L2, MPDU1, MCTS1, MARCHF8, LOC100996842, KIFBP, KBTBD7, GRK4, EHD3, FBXW10B, CAPN14, CAMLG, ANKRD13C, ZNF790, USP15, TMEM59, TCTA, TCERG1, RPS19, RIC8B, RHOA, RGPD8, RGPD6, RGPD5, RBM42,
PGAP3, MAK16, KCNK2, JUP, JADE1, HSPE1-MOB4, HSPE1, HSPD1, ERBB2, UMPS, RPL31, OSTF1, NMRK1, MRPS23, KBTBD6, XTBD1, ARL4A, AQR, AP2B1, ZSWIM9, TSC2, SRFBP1, SMURF1, RPGRIP1L, NTHL1,
LIG1, IKBIP, H1-0, FTO, FBXO9, FAM220A, DNTTIP2, CSTF1, AURKA, ATG4C, APAF1, ZNF410, USP1, TRAK2, STRADB, STARD10, SNRPB2, RNF24, RFXANK, PHACTR4, NCLN, MRPL52, LRRC59, ITGB1BP1, ILF2,
HINT3, HIGD2B, FOXK2, CPSF3, BORCS8, BBS4, TIPARP, RIOX2, KCNH1, HHAT, XRRA1, VTA1, TPGS1, STEAP1, SREK1, SPCS3, SPCS2, PSMD5, NMBR, NADK2, EXOSC9, DVL2, DNAJB12, DLC1, DHRS13,
CREBL2, CNOT2, CAND1, CAB39, ANKRD31, TTC33, RAD23B, PTRHD1, PABPC1, HPS6, CENPO, CEBPG, AP3S2, ZNF84, ZNF593, ZNF57, ZBTB40, ZBTB12, TMEM254, TLCD5, TGFBR2, TBCD, SYPL1, SMC5, RRP9
